Organism: Homo sapiens
Source: miEAA, GO Annotations indirect mature

microRNAs (115):
- hsa-miR-125a-3p
- hsa-miR-125a-5p
- hsa-miR-125b-5p
- hsa-miR-1266-5p
- hsa-miR-1273h-5p
- hsa-miR-1286
- hsa-miR-137-3p
- hsa-miR-149-3p
- hsa-miR-188-5p
- hsa-miR-218-5p
- hsa-miR-2355-3p
- hsa-miR-24-3p
- hsa-miR-25-3p
- hsa-miR-296-3p
- hsa-miR-30b-3p
- hsa-miR-30c-1-3p
- hsa-miR-30c-2-3p
- hsa-miR-3122
- hsa-miR-3140-5p
- hsa-miR-3173-3p
- hsa-miR-3186-5p
- hsa-miR-32-5p
- hsa-miR-335-5p
- hsa-miR-345-3p
- hsa-miR-3613-3p
- hsa-miR-363-3p
- hsa-miR-367-3p
- hsa-miR-3689a-3p
- hsa-miR-3689b-3p
- hsa-miR-3689c
- hsa-miR-371a-5p
- hsa-miR-371b-5p
- hsa-miR-372-5p
- hsa-miR-373-5p
- hsa-miR-383-3p
- hsa-miR-3913-5p
- hsa-miR-3915
- hsa-miR-3928-3p
- hsa-miR-3929
- hsa-miR-3934-3p
- hsa-miR-4257
- hsa-miR-4271
- hsa-miR-4282
- hsa-miR-4283
- hsa-miR-4284
- hsa-miR-4319
- hsa-miR-4437
- hsa-miR-4477b
- hsa-miR-4478
- hsa-miR-450a-1-3p
- hsa-miR-4518
- hsa-miR-4533
- hsa-miR-455-3p
- hsa-miR-4649-3p
- hsa-miR-4680-3p
- hsa-miR-4710
- hsa-miR-4722-5p
- hsa-miR-4725-3p
- hsa-miR-4728-5p
- hsa-miR-4732-3p
- hsa-miR-4747-5p
- hsa-miR-4753-5p
- hsa-miR-4755-3p
- hsa-miR-484
- hsa-miR-485-5p
- hsa-miR-490-3p
- hsa-miR-5196-5p
- hsa-miR-552-3p
- hsa-miR-5580-3p
- hsa-miR-5692a
- hsa-miR-576-5p
- hsa-miR-6085
- hsa-miR-616-5p
- hsa-miR-6499-5p
- hsa-miR-651-3p
- hsa-miR-6511b-5p
- hsa-miR-6513-5p
- hsa-miR-670-5p
- hsa-miR-6750-5p
- hsa-miR-6758-5p
- hsa-miR-676-3p
- hsa-miR-6768-3p
- hsa-miR-6779-5p
- hsa-miR-6780a-3p
- hsa-miR-6780a-5p
- hsa-miR-6780b-5p
- hsa-miR-6783-5p
- hsa-miR-6785-5p
- hsa-miR-6788-5p
- hsa-miR-6799-5p
- hsa-miR-6811-5p
- hsa-miR-6813-5p
- hsa-miR-6814-5p
- hsa-miR-6822-5p
- hsa-miR-6823-5p
- hsa-miR-6847-5p
- hsa-miR-6866-3p
- hsa-miR-6881-3p
- hsa-miR-6883-5p
- hsa-miR-6884-5p
- hsa-miR-6891-5p
- hsa-miR-7106-5p
- hsa-miR-7111-3p
- hsa-miR-7160-5p
- hsa-miR-766-5p
- hsa-miR-7856-5p
- hsa-miR-7977
- hsa-miR-8062
- hsa-miR-8064
- hsa-miR-873-5p
- hsa-miR-877-3p
- hsa-miR-887-5p
- hsa-miR-92a-3p
- hsa-miR-92b-3p
- hsa-miR-99a-5p

microRNA set: extrinsic component of Golgi membrane (GO:0090498)
